Organism: Homo sapiens
Source: HGNC gene groups

Members (5):
- CERS3 (ceramide synthase 3)
- CERS6 (ceramide synthase 6)
- CERS4 (ceramide synthase 4)
- CERS2 (ceramide synthase 2)
- CERS5 (ceramide synthase 5)

Gene group: CERS class homeoboxes (CERS)
References: PMID:17963489.
Identifier: HGNC group 530
Parent terms: subgroup of TLC domain containing; subgroup of Homeoboxes
